Organism: Homo sapiens
Source: KEA3, Cheng.KSIN library
Content: kinase-substrate interactions compiled by Cheng and colleagues

Substrates (21):
- AKT1 (AKT serine/threonine kinase 1)
- ARAP1 (ArfGAP with RhoGAP domain, ankyrin repeat and PH domain 1)
- ARHGAP5 (Rho GTPase activating protein 5)
- BCAR1 (BCAR1 scaffold protein, Cas family member)
- CTBP1 (C-terminal binding protein 1)
- CTNNB1 (catenin beta 1)
- IRF3 (interferon regulatory factor 3)
- MBNL3 (muscleblind like splicing regulator 3)
- MTA1 (metastasis associated 1)
- NFATC4 (nuclear factor of activated T cells 4)
- PRKAR1A (protein kinase cAMP-dependent type I regulatory subunit alpha)
- PXN (paxillin)
- RUVBL2 (RuvB like AAA ATPase 2)
- SMAD2 (SMAD family member 2)
- SMPX (small muscle protein X-linked)
- STAP2 (signal transducing adaptor family member 2)
- STAT5B (signal transducer and activator of transcription 5B)
- TRIM26 (tripartite motif containing 26)
- TRIP10 (thyroid hormone receptor interactor 10)
- UHMK1 (U2AF homology motif kinase 1)
- XPO1 (exportin 1)

Kinase: PTK6 (protein tyrosine kinase 6)
